microRNA set: activation of immune response
Species: Homo sapiens
Database: miEAA, miRPathDB GO Biological process mature

microRNAs (21):
- hsa-miR-126-3p
- hsa-miR-132-3p
- hsa-miR-142-3p
- hsa-miR-146a-5p
- hsa-miR-148a-3p
- hsa-miR-155-5p
- hsa-miR-15b-5p
- hsa-miR-199a-5p
- hsa-miR-200b-3p
- hsa-miR-200c-3p
- hsa-miR-206
- hsa-miR-21-5p
- hsa-miR-29a-3p
- hsa-miR-29b-3p
- hsa-miR-3610
- hsa-miR-3675-5p
- hsa-miR-376c-3p
- hsa-miR-4254
- hsa-miR-429
- hsa-miR-451a
- hsa-miR-668-3p
